Organism: Homo sapiens
Source: miEAA, GO Annotations indirect mature

microRNAs (143):
hsa-miR-302c-3p, hsa-miR-103a-3p, hsa-miR-1294, hsa-miR-19b-3p, hsa-miR-5582-3p, hsa-miR-208a-5p, hsa-miR-34b-5p, hsa-miR-4791, hsa-miR-3201, hsa-miR-331-3p, hsa-miR-1208, hsa-miR-520g-3p, hsa-miR-3140-3p, hsa-miR-34c-5p, hsa-miR-194-5p, hsa-miR-4645-5p, hsa-miR-6760-3p, hsa-miR-520b-3p, hsa-miR-873-5p, hsa-miR-548ae-3p, hsa-miR-7-5p, hsa-miR-483-3p, hsa-miR-655-3p, hsa-miR-26b-5p, hsa-miR-766-5p,
hsa-miR-670-3p, hsa-miR-20a-5p, hsa-miR-520h, hsa-miR-130b-5p, hsa-miR-499b-3p, hsa-miR-584-3p, hsa-miR-942-5p, hsa-miR-100-3p, hsa-miR-107, hsa-miR-338-5p, hsa-miR-1237-3p, hsa-miR-4647, hsa-miR-6888-3p, hsa-miR-3973, hsa-miR-106a-5p, hsa-miR-4308, hsa-miR-7152-5p, hsa-miR-374c-5p, hsa-miR-18a-3p, hsa-miR-3120-5p, hsa-let-7e-5p, hsa-miR-1261, hsa-miR-4722-5p, hsa-miR-548aj-3p, hsa-miR-6749-3p,
hsa-miR-20b-5p, hsa-miR-19a-3p, hsa-miR-519d-3p, hsa-miR-4514, hsa-miR-563, hsa-miR-335-5p, hsa-miR-6792-3p, hsa-miR-6165, hsa-miR-4796-3p, hsa-let-7f-5p, hsa-miR-4316, hsa-miR-1250-3p, hsa-miR-526b-3p, hsa-miR-4692, hsa-miR-548as-3p, hsa-miR-548am-3p, hsa-miR-6868-3p, hsa-miR-4468, hsa-let-7d-5p, hsa-miR-627-3p, hsa-miR-380-5p, hsa-miR-199a-5p, hsa-miR-202-3p, hsa-miR-6740-3p, hsa-miR-548aq-3p,
hsa-miR-146a-5p, hsa-miR-548ah-5p, hsa-miR-548x-3p, hsa-miR-660-3p, hsa-miR-105-5p, hsa-miR-4677-3p, hsa-miR-7853-5p, hsa-miR-4673, hsa-miR-499a-3p, hsa-miR-1248, hsa-miR-4662b, hsa-let-7i-5p, hsa-miR-615-3p, hsa-miR-7110-3p, hsa-miR-106b-5p, hsa-miR-548j-3p, hsa-miR-23a-3p, hsa-miR-1252-3p, hsa-let-7g-5p, hsa-miR-6873-3p, hsa-miR-93-5p, hsa-miR-3074-5p, hsa-miR-3609, hsa-miR-1238-3p, hsa-miR-1-3p,
hsa-let-7c-5p, hsa-let-7a-5p, hsa-miR-4463, hsa-miR-4777-3p, hsa-miR-6833-3p, hsa-miR-302d-3p, hsa-miR-5193, hsa-miR-125b-5p, hsa-miR-4753-3p, hsa-miR-3671, hsa-miR-570-3p, hsa-miR-4691-5p, hsa-miR-6791-5p, hsa-miR-203a-3p, hsa-miR-30a-5p, hsa-miR-4426, hsa-miR-3684, hsa-miR-208b-5p, hsa-miR-1911-3p, hsa-let-7b-5p, hsa-miR-17-5p, hsa-miR-155-5p, hsa-miR-4292, hsa-miR-124-3p, hsa-miR-6753-5p,
hsa-miR-556-5p, hsa-miR-4768-5p, hsa-miR-548ah-3p, hsa-miR-153-5p, hsa-miR-4500, hsa-miR-659-3p, hsa-miR-5004-3p, hsa-miR-4277, hsa-miR-4458, hsa-miR-192-5p, hsa-miR-30d-5p, hsa-miR-6777-3p, hsa-miR-6817-3p, hsa-miR-4517, hsa-miR-204-5p, hsa-miR-98-5p, hsa-miR-1266-3p, hsa-miR-607

microRNA set: regulation of entry of bacterium into host cell (GO:2000535)
